# Björnstad syndrome

Organism: Homo sapiens
Source: Orphanet rare diseases and associated genes

A rare mitochondrial oxidative phosphorylation disorder, caused by complex III deficiency, characterized by congenital sensorineural hearing loss and pili torti. Hypogonadism and intellectual disability were occasionally reported.

Associated genes (1):
- BCS1L (BCS1 ubiquinol-cytochrome c reductase complex chaperone): disease-causing germline mutation(s), PMID:17314340 PMID:24172246 PMID:24236502

Identifier: ORPHA:123
Parent terms: is a Mitochondrial disorder due to a defect in assembly or maturation of the respiratory chain complexes; is a Syndromic hair shaft abnormality; is a Rare syndromic intellectual disability without multiple congenital anomalies/dysmorphic syndrome
